Organism: Mus musculus
Source: miEAA, miRWalk Pathways mature

microRNAs (39):
- mmu-let-7b-5p
- mmu-let-7c-5p
- mmu-miR-106b-5p
- mmu-miR-122-5p
- mmu-miR-124-3p
- mmu-mir-132
- mmu-miR-132-3p
- mmu-miR-136-5p
- mmu-mir-137
- mmu-miR-149-5p
- mmu-miR-150-5p
- mmu-miR-15a-5p
- mmu-miR-16-5p
- mmu-miR-17-5p
- mmu-miR-181a-5p
- mmu-miR-195a-5p
- mmu-miR-204-5p
- mmu-miR-20b-5p
- mmu-miR-212-3p
- mmu-miR-223-3p
- mmu-miR-291a-3p
- mmu-miR-291b-3p
- mmu-miR-294-3p
- mmu-miR-295-3p
- mmu-miR-301b-3p
- mmu-miR-302d-3p
- mmu-miR-30a-5p
- mmu-miR-30e-5p
- mmu-miR-31-5p
- mmu-miR-320-3p
- mmu-miR-324-3p
- mmu-miR-335-5p
- mmu-miR-340-5p
- mmu-miR-449a-5p
- mmu-miR-451a
- mmu-miR-709
- mmu-miR-758-3p
- mmu-miR-7b-5p
- mmu-miR-93-5p

microRNA set: mmu05219 Bladder cancer
